Organism: Homo sapiens
Source: Enrichr library Reactome 2022
Set type: genes taking part in a curated pathway
Resource: https://reactome.org/download-data

Genes (208):
PSME1, STUB1, CHMP4B, CASP4, PSMD2, PSMA5, BIRC3, PSMD12, CDC37, BIRC2, GAS2, CHMP2B, PSMB3, GSDMD, IRF2, PSMB2, SDCBP, TNFRSF10B, RNF103-CHMP3, DFFA, DYNLL2, PSMB9, TMED7-TICAM2, PSMC1, UNC5B,
BMX, DSG1, GZMB, RRM1, PSMD11, ROCK1, SEM1, DNM1L, PSMD13, MED12, ARHGAP10, TFDP2, PSMC3, MAPK3, STK26, DCC, HMGB1, PDCD6IP, CASP8, LMNB1, IRF1, PSMC6, TJP1, BBC3, PROC,
CASP6, YWHAG, PMAIP1, DSG3, FLOT1, TP63, PRKCD, TLR4, PSMA1, OCLN, PELI1, CTNNB1, BCAP31, PPP3R1, STK24, PSMA3, REXO2, IL18, YWHAE, BMF, IL1A, DAPK3, VIM, PSMD14, HMGB2,
PSMD6, H1-5, LMNA, UNC5A, PSMB5, BCL2L11, UACA, PKP1, TP53, APPL1, CYCS, KPNA1, TFDP1, PTK2, BAX, NDUFA2, TJP2, TNFSF10, PSMA6, PLEC, PSMD8, MAGED1, CHMP4C, BAD, SATB1,
H1-2, PSMD10, BAK1, TANK, KPNB1, PSMB11, CARD8, PSMA4, OMA1, FZR1, C1QBP, FASN, BID, YWHAZ, CASP9, DAPK2, YWHAB, AKT3, PSMD7, IL1B, H1-3, GSDME, XIAP, CASP1, FASLG,
AKT1, PKN2, CDKN2A, CLSPN, PPP1R13B, ELANE, H1-1, PPP3CC, PSMA2, DIABLO, H1-0, CASP3, TICAM1, PSMB10, HSP90AA1, YWHAQ, CHMP2A, TP53BP2, DSPP, PSMD3, PSME3, FNTA, DSG2, PSMD9, BCL2,
DFFB, UBA52, FADD, PSMC2, FLOT2, E2F1, MLKL, MAPT, SPTAN1, H1-4, LY96, CHMP6, PSMA8, CASP5, PSMB8, DBNL, PSMC4, APIP, PSMB1, CHMP7, TNFRSF10A, CASP7, DYNLL1, UBB, TRADD,
PSMF1, MAPK8, PSMB6, ADD1, ACIN1, DAPK1, UBC, PSMD4, GSN, PSMB4, OGT, GNL3, NMT1, PRKCQ, PSME2, TP73, RIPK3, APAF1, BCL2L1, PSMA7, AVEN, SEPTIN4, STAT3, RIPK1, RPS27A,
PSMD5, YWHAH, PSME4, PSMC5, PSMB7, CFLAR, MAPK1, AKT2

Gene list: Programmed Cell Death R-HSA-5357801
